microRNA set: Rfx1
Species: Mus musculus
Database: miEAA, NPInter mature

microRNAs (10):
- mmu-miR-124-3p
- mmu-miR-3099-3p
- mmu-miR-450b-3p
- mmu-miR-452-3p
- mmu-miR-5624-3p
- mmu-miR-592-5p
- mmu-miR-599
- mmu-miR-6540-5p
- mmu-miR-667-3p
- mmu-miR-669n
